1-METHYLNAPHTHALENE
Homo sapiens, DSigDB

Evidence: PubChem bioassay activity

Targets (1):
- AHR (aryl hydrocarbon receptor)
